Organism: Caenorhabditis briggsae
Source: WormBase anatomy annotations

Genes expressed here (1):
- Cbr-catp-1 (Protein CBR-CATP-1): WBPaper00029059

Structure: P5.p hermaphrodite
descendent cell of post-embryonic blast cell P5, posterior, in hermaphrodite.
Identifier: WBbt:0008121
Parent terms: is a P5.p; is a vulval precursor cell
